# spiral ligament

Organism: Mus musculus
Source: Alliance of Genome Resources curated wild-type expression
Aspect: anatomical structure

Genes expressed here (28):
- Aqp1 (aquaporin 1): (TS28, immunohistochemistry) PMID:18353863; (TS28, immunohistochemistry) PMID:12031518
- Aqp3 (aquaporin 3): (TS28, immunohistochemistry) PMID:12031518
- Arhgap12 (Rho GTPase activating protein 12): (TS27, immunohistochemistry) PMID:24942165
- Atp1a1 (ATPase, Na+/K+ transporting, alpha 1 polypeptide): (TS28, immunohistochemistry) PMID:18353863
- Ca3 (carbonic anhydrase 3): (TS28, RNA in situ) PMID:23233153
- Ccdc50 (coiled-coil domain containing 50): (TS28, immunohistochemistry) PMID:17503326
- Cdh1 (cadherin 1): (TS26, RNA in situ) PMID:18353863
- Cycs (cytochrome c, somatic): (TS28, immunohistochemistry) PMID:31001720
- Dio2 (deiodinase, iodothyronine, type II): (TS28, RNA in situ) PMID:19095741; (TS28, RNA in situ) PMID:21878515; 1 more
- Dio3 (deiodinase, iodothyronine type III): (TS28, RNA in situ) PMID:19095741
- Gjb2 (gap junction protein, beta 2): (TS28, immunohistochemistry) PMID:31001720; (TS28, immunohistochemistry) PMID:18353863; 3 more
- Gjb6 (gap junction protein, beta 6): (TS28, western) PMID:31001720; (TS28, immunohistochemistry) PMID:31001720
- Kctd12 (potassium channel tetramerisation domain containing 12): (TS28, immunohistochemistry) PMID:15357420
- Nr3c1 (nuclear receptor subfamily 3, group C, member 1): (TS28, immunohistochemistry) PMID:8908249; (TS27, immunohistochemistry) PMID:8908249
- Otos (otospiralin): (TS28, immunohistochemistry) PMID:18353863
- Postn (periostin, osteoblast specific factor): (TS26, RNA in situ) PMID:18353863
- Pten (phosphatase and tensin homolog): (TS27, western) PMID:24252318; (TS25, western) PMID:24252318; 5 more
- Rara (retinoic acid receptor, alpha): (TS28, RNA in situ) PMID:12464434
- Rarg (retinoic acid receptor, gamma): (TS28, RNA in situ) PMID:12464434
- Slc12a6 (solute carrier family 12, member 6): (TS28, immunohistochemistry) PMID:18353863
- Slc16a2 (solute carrier family 16 (monocarboxylic acid transporters), member 2): (TS27, RNA in situ) PMID:21878515; (TS28, immunohistochemistry) PMID:21878515; 1 more
- Slc4a10 (solute carrier family 4, sodium bicarbonate cotransporter-like, member 10): (TS28, immunohistochemistry) PMID:31001720; (TS28, western) PMID:31001720
- Slc4a7 (solute carrier family 4, sodium bicarbonate cotransporter, member 7): (TS28, immunohistochemistry) PMID:31001720; (TS28, western) PMID:31001720
- Slc7a5 (solute carrier family 7 (cationic amino acid transporter, y+ system), member 5): (TS28, RNA in situ) PMID:21878515; (TS27, RNA in situ) PMID:21878515
- Slco1c1 (solute carrier organic anion transporter family, member 1c1): (TS28, RNA in situ) PMID:21878515; (TS27, RNA in situ) PMID:21878515; 1 more
- Sox9 (SRY (sex determining region Y)-box 9): (TS26, RNA in situ) PMID:18353863
- Tbx18 (T-box18): (TS23, RNA in situ) PMID:18353863; (TS26, RNA in situ) PMID:18353863
- Trpc3 (transient receptor potential cation channel, subfamily C, member 3): (TS28, immunohistochemistry) PMID:20229053

Identifier: EMAPA:35798
Parent terms: part of cochlear duct
